inviable branched, elongated vegetative cell
Schizosaccharomyces pombe, PomBase single-locus phenotype annotations

A cell morphology phenotype observed in the vegetative growth phase of the life cycle in which a cell is inviable, branched, septated, and elongated.

Identifier: FYPO:0002462
Synonyms: inviable branched cell during vegetative growth; inviable branched vegetative cell; inviable branched, elongated cell during vegetative growth; inviable branched, elongated, septated cell; inviable branched, long, septated cell; inviable branched, septated cell
Parent terms: is a inviable elongated vegetative cell; is a inviable septated vegetative cell with abnormal cell morphology; is a branched, elongated, septated cell
Child terms with annotated genes: inviable branched, curved, elongated vegetative cell (7); inviable after spore germination, without cell division, with branched, elongated germ tube (6); inviable branched, elongated, multiseptate vegetative cell (5)

Genes whose perturbation gives this phenotype (13):
- alp11 (tubulin-specific chaperone cofactor B): alp11-1-118 (partial_amino_acid_deletion, Not assayed or wild type, microscopy) PMID:10905343; alp11-924 (partial_amino_acid_deletion, Not assayed or wild type, microscopy) PMID:10905343; alp11-924 (partial_amino_acid_deletion, Not assayed or wild type, microscopy) PMID:10473641
- alp41 (GTP-binding protein involved in beta-tubulin folding Alp41): alp41-5 (amino_acid_mutation, Not assayed or wild type, microscopy) PMID:23576550
- myo2 (myosin II heavy chain myo2): myo2delta (deletion, microscopy) PMID:9182664
- mzt1 (putative mitotic spindle organizing protein Mzt1): mzt1delta (deletion, microscopy) PMID:23885124
- nda3 (beta-1 tubulin): nda3-KM311 (amino_acid_mutation, Not assayed or wild type, microscopy) PMID:6887244; ben1- (unknown, Not assayed or wild type, microscopy) PMID:6887245
- noc3 (Noc2p-Noc3p complex subunit Noc3): noc3-IIPGY-271-AAAAA (amino_acid_mutation, Not assayed or wild type, microscopy) PMID:18606828
- pck2 (protein kinase C Pck2): pck2+ (wild_type, Overexpression, microscopy) PMID:8491190
- rlc1 (myosin II regulatory light chain Rlc1): rlc1delta (deletion, microscopy) PMID:11056543
- skb15 (p21-activated protein kinase inhibitor Skb15): skb15+ (wild_type, Overexpression, microscopy) PMID:11389855
- snu4 (ncRNA): prp13-1 (nucleotide_mutation, Not assayed or wild type, microscopy) PMID:9003295
- spt8 (SAGA complex subunit Spt8): spt8delta (deletion, microscopy) PMID:23697806
- tbc1 (tubulin specific chaperone cofactor C Tbc1): tbc1-11 (amino_acid_mutation, Not assayed or wild type, microscopy) PMID:23576550
- tho7 (THO complex subunit Tho7): tho7delta (deletion, microscopy) PMID:23697806

Further genes annotated to more specific terms (13):
- sbg1 (actinomyosin ring linker protein Sbg1)
- med7 (mediator complex subunit Med7)
- mtr10 (karyopherin Mtr10)
- srb7 (mediator complex subunit Med21)
- rrn5 (RNA polymerase I upstream activation factor complex subunit Rrn5)
- mcs2 (transcription factor TFIIH complex cyclin Mcs2)
- srb6 (mediator complex subunit Med22)
- rho1 (Rho family GTPase Rho1)
- bgs1 (primary septum and spore wall linear 1,3-beta-glucan synthase catalytic subunit Bgs1)
- byr4 (two-component GAP Byr4)
- cdr2 (serine/threonine protein kinase Cdr2)
- tfb1 (transcription factor TFIIH complex subunit Tfb1)
- med9 (protein Med9)
